Transcription factor: MYBL2 (MYB proto-oncogene like 2)
Species: Homo sapiens
Database: ChEA3 tissue library, pancreas
Content: genes co-expressed with the factor in samples of this tissue

Co-expressed genes (300):
FANCG KIFC1 TK1 PLK1 MCM2 ESPL1 NCAPH CENPO CDT1 E2F1 CCNF TCF19 RAD54L ADISSP FOXM1 CDC20 E2F8 TEAD4 INCENP CDCA5 CDC25A POLA2 KIF22 TUBA1C SUV39H1
TACC3 MCM5 HASPIN PHF19 POC1A MCM3 CCNE1 TUBA1B PA2G4 HDGF GTSE1 TEDC2 AHCY ACOT7 TP53 TROAP PPP2R5D NCAPD2 PSRC1 IPO4 H2AX PPP1CA PRMT5 TOMM40 HROB
KIF2C ARMC6 CDCA4 TUBB ORC1 MCM7 KIF24 VARS1 MCM10 FANCE MTHFD1 RACGAP1 RFWD3 NAT10 FEN1 RUVBL2 TICRR SPAG5 BYSL TRAIP SRM CABLES2 SAE1 SNRPB NUP93
TIMELESS RAD51 RNASEH2A LMNB2 WDR62 MCM4 SSRP1 CDC45 CDCA8 DTL LIG1 AURKA EIF5A AURKB CDC25B KIF20A PPM1G UHRF1 ALYREF TYMS GINS1 GTF2H4 EIF6 GEMIN4 BCL2L12
TCOF1 PKMYT1 HYAL3 CAD CHAF1A COTL1 TRIP13 NCAPD3 IRAK1 TUBB4B CDCA7L MRGBP ERAL1 POLD2 NCAPG2 CENPM ATIC CKAP2L WDR4 DLK2 MRPL12 DSCC1 PACSIN3 CENPA OTX1
ERFE SHCBP1 SIGMAR1 FAM53A GSS UNG ADRB2 LRRC46 TUBG1 RRP9 CIT MTA2 ZWINT DDX12P SPINDOC NRM SAC3D1 TPD52L2 UBE2C RPL8 MCIDAS BIRC5 CFL1 EXO1 NAA10
RFC2 GDF1 STIP1 NLE1 PUF60 FKBPL RNF26 ZNF488 FASTKD4 DTYMK PRC1 HJURP SPC24 UBQLN4P1 SARS2 EME1 DSN1 ERCC2 DAMA-236L13.20 CATSPERZ HMBS EPOP CDC6 SACK1D FOSL1
KIF18A DIAPH3 FANCI HNRNPAB KIF18B PRELID1 FANCA DNMT1 ZBTB12 E2F7 MCTS2 TPX2 CEP72 C19orf33 CSNK2B FARSA CTPS1 E2F4 CYC1 WRAP53 POLDIP2 WDR46 MRPL4 ZIC2 GRWD1
PTDSS1 ATAD3A TGIF2-RAB5IF U2AF2 SDHA XXBAC-BPG246D15.9 ADRM1 BANF1 SDHAP3 LBX2 TSPAN4 UCK2 AUNIP SH2D5 IFRD2 KIF4A NCAPG GRK6 RRP7A CCNA2 CCT3 FJX1 FTSJ1 TSSK5P C19orf48P
NOB1 ZMYND19 DPF1 DNAAF5 BAK1 HMGA1P1 PFN1 PKN3 ENTREP3 DHFR VSTM1 ENTR1 XPO5 NUP85 CSPG5 HGH1 ALDH4A1 DDX56 RP11-1166P10.1 AKT1S1 DPP3 NUP188 ZIC5 EZH2 TEX19
CKAP2 SMYD5 PRR11 CNN2P1 LMNB1 LAS1L CCDC86 ELAC2 UBQLN4 KIF23 PFAS BUB1B DPH2 RPL12P14 SHC1 DCPS KISS1 DAXX OSR2 IPO9 HMGA1 NELFE PRIM2 BUB1 GOT2P3
CPNE2 CPNE1 TCFL5 NSDHL KIF11 OPRL1 CDCA7 MRPL37 EMD RPSAP14 ATP5MF-PTCD1 NOP56P1 RASGEF1C THOP1 TMIE BLM ATAD2 PLK4 PSMD2 POLQ URB2 TM4SF19 SHMT1 MCM6 MRTO4
